Organism: Homo sapiens
Source: Harmonizome dataset GO Biological Process Annotations 2025
Set type: biological process
Association: gene-biological process associations from curated gene annotations
Measurement: association by literature curation

Genes (8):
- NEK7 (NIMA related kinase 7)
- LLGL1 (LLGL scribble cell polarity complex component 1)
- SLC12A2 (solute carrier family 12 member 2)
- MPP2 (MAGUK p55 scaffold protein 2)
- CACNA1H (calcium voltage-gated channel subunit alpha1 H)
- CRHBP (corticotropin releasing hormone binding protein)
- CYP11B2 (cytochrome P450 family 11 subfamily B member 2)
- CYP11B1 (cytochrome P450 family 11 subfamily B member 1)

Gene set: response to potassium ion
Any process that results in a change in state or activity of a cell or an organism (in terms of movement, secretion, enzyme production, gene expression, etc.) as a result of a potassium ion stimulus. (Gene Ontology, GO_0035864)
Link: http://amigo.geneontology.org/amigo/term/GO:0035864
